Organism: Homo sapiens
Source: GenCC gene-disease validity submissions

Genes (1):
- MAPT (microtubule associated protein tau): strong (autosomal dominant, Genomics England PanelApp)

Disease: supranuclear palsy, progressive, 1
Identifier: MONDO:0010997
